Organism: Homo sapiens
Source: Harmonizome dataset GeneSigDB Published Gene Signatures
Set type: PubMedID
Association: gene-PubMedID associations by PubMedID of publication reporting gene signature
Measurement: association by data aggregation

Genes (202):
AAK1 ABCG5 ACP1 ACTG2 ACTR2 ACYP2 ADAM17 ADCY3 ADD2 AHSA2P ALK ALLC ALMS1 ANTXR1 ANXA4 APOB ARHGAP25 ASXL2 AUP1 B3GNT1 BABAM2 BCL11A BMP10 C1D CAD
CALM2 CAPG CCT4 CCT7 CD8A CDC42EP3 CEBPZ CENPA CGREF1 CHMP3 COLEC11 COX7A2L CRIM1 CTNNA2 CYP1B1 CYP26B1 DCTN1 DDX1 DGUOK DHX57 DNMT3A DOK1 DTNB DUSP11 DYSF
E2F6 EFEMP1 EGR4 EHD3 EIF2B4 EIPR1 EMILIN1 EML4 EMX1 EPAS1 FABP1 FANCL FBXO11 FEZ2 FKBP1B FNDC4 FOSL2 GALNT14 GCKR GEMIN6 GFPT1 GGCX GNLY GPR75 GREB1
GTF3C2 HAAO HADHA HADHB HK2 HPCAL1 ID2 IMMT ITGB1BP1 ITSN2 KCMF1 KCNF1 KCNK12 KCNK3 KCNS3 KHK KIDINS220 KIF3C LAPTM4A LPIN1 LRPPRC LTBP1 MAP4K3 MAPRE3 MAT2A
MATN3 MCFD2 MDH1 MEIS1 MPHOSPH10 MPV17 MRPL19 MRPL33 MSH2 MSH6 MTHFD2 MTIF2 MYCN MYCNOS NAGK NAT8 NCOA1 NTSR2 OAZ1 ODC1 PCBP1 PCYOX1 PELI1 PEX13 PIGF
PLEK POMC PPM1B PPM1G PPP1CB PPP3R1 PREB PRKCE PSME4 PUM2 QPCT RAB1A RASGRP3 RBKS RDH14 RDH8 REG1A REG1B REL RHOB RHOQ RNASEH1 RNF103 ROCK2 RPS27A
RPS7 RRM2 RTN4 SDC1 SEMA4F SERTAD2 SFTPB SIX2 SIX3 SLC1A4 SLC30A3 SLC3A1 SLC4A1AP SLC4A5 SLC5A6 SLC8A1 SMYD5 SNRPG SNX17 SOCS5 SOS1 SPR SPRED2 SPTBN1 SRD5A2
STAMBP STRN SUCLG1 TACR1 TCF7L1 TEX261 TGFA TGOLN2 THADA TIA1 TLX2 TMSB10 TP53I3 TRAPPC12 TRIB2 UCN UGP2 USP34 USP39 VAMP5 VAMP8 VRK2 VSNL1 XDH XPO1
YWHAQ ZFP36L2

Set: 19061838-TableS14
Study: PMID:19061838
Link: http://genesigdb.org/genesigdb/signaturedetail.jsp?signatureId=19061838-TableS14
